Set: ASIC4 IDG ionchannel ARCHS4 coexpression
Species: Homo sapiens
Database: Enrichr library ARCHS4 IDG Coexp
Set type: genes whose expression correlates most with the named gene across public RNA-seq samples
Resource: http://amp.pharm.mssm.edu/archs4

Genes (299):
ABAT, AC004953.1, AC069542.1, AC073065.3, ACSL6, ADAM22, ADCY2, ADCY8, ADCYAP1R1, ADGRA1, ADGRB1, ADGRD2, ADGRG1, AL049794.1, AMD1P4, ANGPTL2, ANKRD13B, APBA2, APC2, ARHGEF4, ARNT2, ASIC1, ASTN1, ATCAY, ATOH8,
ATP1B2, ATP6V0E2, B3GAT1, B4GALNT4, BAALC, BCAN, BRINP1, BRINP2, BRSK2, C14orf132, C1QL1, CACNG4, CACNG7, CACNG8, CADM4, CAP2P1, CARMIL3, CASTOR3P, CCDC28A-AS1, CDH20, CELF3, CERS1, CFAP299, CLIP2, CLIP3,
CNIH2, CNTFR, COL20A1, COLGALT2, CRMP1, CRTAC1, CRYAB, CSPG5, CTCFL, CTNNA2, CTNND2, CTTNBP2, DAAM2, DCLK2, DDR1, DIPK1C, DISP3, DLL3, DNER, DPP6, DPYSL3, DPYSL4, DRAXIN, DSCAM, DSCAML1,
EBF4, EFS, ELAVL3, ELAVL4, ELFN2, ENHO, EPHB1, EPN2, ETNPPL, ETV1, FAM110B, FAM168A, FAM171A2, FAM181B, FAM222A, FBXO47, FER1L5, FEZ1, FLRT1, FOXL2NB, FRMPD3, FXYD6, FYN, GABBR1, GALNT13,
GAREM2, GDF1, GDI1, GDPD1, GFAP, GLIPR1L2, GNAO1, GNG4, GPC2, GPR162, GPR17, GPR173, GPR37L1, GPRC5B, GRIA2, GRIK3, GRIK4, GRIK5, HCAR1, HERC2P5, HERC2P8, HEY1, HIP1R, HNRNPA1P54, HTR3B,
IL17D, INSYN1, ISLR2, IZUMO1, JAM2, JPH4, KCNIP3, KCNJ10, KCNN3, KCNQ2, KIAA1755, KIR3DX1, KLHL35, L2HGDH, L3MBTL1, LHFPL3, LHFPL4, LINGO1, LPAL2, LRIG1, LRP4, LRRC2, LSAMP, LUZP2, MAB21L3,
MAGED4B, MAP1B, MAP2, MAP6, MAPK8IP1, MAPT, MAST1, MATCAP1, MEGF11, MMD2, MOGAT3, MOV10L1, MTCL3, MTSS2, MYO16, MYT1, NAV1, NCAM1, NCAN, NDRG2, NEU4, NFASC, NFIX, NKAIN4, NKD1,
NLGN2, NLGN3, NOVA1, NPAS3, NPFFR1, NRXN2, NSG2, NTRK2, NTRK3, NTSR2, OLFM2, OLIG1, OLIG2, OPHN1, P2RX7, PALM, PCBP4, PCDH15, PCDHGA6, PCDHGB2, PCDHGB5, PCDHGC3, PCDHGC4, PCSK1N, PDZD4,
PHLPP1, PHYHIPL, PKD1L2, PLEKHB1, PLPPR1, PLXNB3, PMP2, PRR3, PSD2, PTPRD, QKI, RAB28P1, RAP2A, RASL10A, RD3, REEP2, RFTN2, RGMA, RGS12, RHBDL3, RND2, RP11-153M7.3, RP11-160A9.3, RP11-177B4.1, RP11-290L1.4,
RP11-307A17.2, RP11-410L14.1, RP11-586D19.1, RP11-77H9.1, RPL6P21, RTP5, RUNDC3A, SALL4P7, SCAMP5, SCD5, SCG3, SCN3A, SCN3B, SCRG1, SDC3, SEPTIN3, SEPTIN8, SEZ6, SEZ6L, SFXN5, SHC2, SHD, SHISA7, SIRT2, SLAIN1,
SLC14A2, SLC22A17, SLC25A18, SLC25A41, SLC4A1AP, SLIT1, SLITRK3, SMIM45, SMOC1, SOX6, SPAM1, SPARCL1, SRGAP3, STMND1, SYT11, TAF1L, TCF12, THRA, TLCD3B, TMEM100, TMEM132E, TMEM169, TMEM178B, TMEM179, TMPRSS11BNL,
TNK2, TNR, TPTEP1, TRBV12-4, TRIM67, TRIM9, TSC22D4, TSPAN11, TTBK1, TTYH2, TUB, USP49, VIPR2, VXN, WSCD1, XKR4, YWHAQP5, ZCCHC24, ZDHHC22, ZIK1P1, ZNF19, ZNF665, ZNF70, ZSCAN31
